Organism: Homo sapiens
Source: Harmonizome dataset Sanger Dependency Map Cancer Cell Line Proteomics
Set type: cell line
Association: gene-cell line associations by differential expression of genes across cell lines
Measurement: protein expression by mass spectrometry

Higher abundance (98):
- ABHD14B (abhydrolase domain containing 14B)
- ACTR1B (actin related protein 1B)
- ACY1 (aminoacylase 1)
- AGA (aspartylglucosaminidase)
- ALDH9A1 (aldehyde dehydrogenase 9 family member A1)
- AP1S2 (adaptor related protein complex 1 subunit sigma 2)
- APEH (acylaminoacyl-peptide hydrolase)
- ARHGEF40 (Rho guanine nucleotide exchange factor 40)
- ARID3A (AT-rich interaction domain 3A)
- ASAH1 (N-acylsphingosine amidohydrolase 1)
- ASB9 (ankyrin repeat and SOCS box containing 9)
- ATP6V1C1 (ATPase H+ transporting V1 subunit C1)
- ATP6V1H (ATPase H+ transporting V1 subunit H)
- BLM (BLM RecQ like helicase)
- BRCA2 (BRCA2 DNA repair associated)
- C11orf16 (chromosome 11 open reading frame 16)
- C11orf98 (chromosome 11 open reading frame 98)
- CAPN7 (calpain 7)
- CCDC50 (coiled-coil domain containing 50)
- CD63 (CD63 molecule)
- CDK12 (cyclin dependent kinase 12)
- CDK2 (cyclin dependent kinase 2)
- CSPG4 (chondroitin sulfate proteoglycan 4)
- CSRP1 (cysteine and glycine rich protein 1)
- CTSA (cathepsin A)
- CWC22 (CWC22 spliceosome associated protein)
- DDT (D-dopachrome tautomerase)
- DHX29 (DExH-box helicase 29)
- DLGAP5 (DLG associated protein 5)
- ERC1 (ELKS/RAB6-interacting/CAST family member 1)
- EXOSC3 (exosome component 3)
- FAHD2A (fumarylacetoacetate hydrolase domain containing 2A)
- GALK2 (galactokinase 2)
- GBF1 (golgi brefeldin A resistant guanine nucleotide exchange factor 1)
- GFM2 (GTP dependent ribosome recycling factor mitochondrial GFM2)
- GM2A (ganglioside GM2 activator)
- GSN (gelsolin)
- GSTO1 (glutathione S-transferase omega 1)
- GTF2A2 (general transcription factor IIA subunit 2)
- GUSB (glucuronidase beta)
- GYG2 (glycogenin 2)
- HEXA (hexosaminidase subunit alpha)
- IFT122 (intraflagellar transport 122)
- INTS6 (integrator complex subunit 6)
- ITGA7 (integrin subunit alpha 7)
- KIF23 (kinesin family member 23)
- LOC105373271 (uncharacterized LOC105373271)
- M6PR (mannose-6-phosphate receptor, cation dependent)
- MAGED2 (MAGE family member D2)
- MAP7D2 (MAP7 domain containing 2)
- MAPK1 (mitogen-activated protein kinase 1)
- MCAM (melanoma cell adhesion molecule)
- MSRA (methionine sulfoxide reductase A)
- MTMR1 (myotubularin related protein 1)
- MYO5A (myosin VA)
- NAB2 (NGFI-A binding protein 2)
- NES (nestin)
- NEU1 (neuraminidase 1)
- NOL12 (nucleolar protein 12)
- NPC2 (NPC intracellular cholesterol transporter 2)
- PACSIN2 (protein kinase C and casein kinase substrate in neurons 2)
- PBDC1 (polysaccharide biosynthesis domain containing 1)
- PGM1 (phosphoglucomutase 1)
- PLEKHO2 (pleckstrin homology domain containing O2)
- PMEL (premelanosome protein)
- PTPN23 (protein tyrosine phosphatase non-receptor type 23)
- PYGB (glycogen phosphorylase B)
- RABEP1 (rabaptin, RAB GTPase binding effector protein 1)
- RAP2B (RAP2B, member of RAS oncogene family)
- RDH5 (retinol dehydrogenase 5)
- RELL1 (RELT like 1)
- RLBP1 (retinaldehyde binding protein 1)
- SEPHS1P7 (selenophosphate synthetase 1 pseudogene 7)
- SLC1A4 (solute carrier family 1 member 4)
- SLC25A5 (solute carrier family 25 member 5)
- SMS (spermine synthase)
- SND1 (staphylococcal nuclease and tudor domain containing 1)
- SNX12 (sorting nexin 12)
- SPAG9 (sperm associated antigen 9)
- SPDL1 (spindle apparatus coiled-coil protein 1)
- STUB1 (STIP1 homology and U-box containing protein 1)
- STX3 (syntaxin 3)
- SUMF2 (sulfatase modifying factor 2)
- TBC1D10A (TBC1 domain family member 10A)
- THBS2 (thrombospondin 2)
- THOC1 (THO complex subunit 1)
- THOC2 (THO complex subunit 2)
- TKT (transketolase)
- TPP1 (tripeptidyl peptidase 1)
- UBP1 (upstream binding protein 1)
- UPP1 (uridine phosphorylase 1)
- VAT1 (vesicle amine transport 1)
- WDR55 (WD repeat domain 55)
- WDR6 (WD repeat domain 6)
- XYLB (xylulokinase)
- YRDC (yrdC N6-threonylcarbamoyltransferase domain containing)
- ZC3H7B (zinc finger CCCH-type containing 7B)
- ZNF248 (zinc finger protein 248)

Lower abundance (100):
TCN2, UTP3, TPX2, ORC3, CENPV, PROS1, MYOF, TRIM59, HACL1, TMTC3, SNX33, WDR33, MOCS2, ZC3H11A, LRRC8D, OAS3, PDRG1, PATZ1, LMNB1, CSTF3, PRPF40A, SS18, ACAA2, STAM2, U2SURP,
TTC33, DNAJC5, RCL1, RFXAP, ITFG1, CHERP, NCOA5, HNRNPD, RBM19, F5, NLN, KIF20A, EVC2, PCF11, MAN1A2, HDAC7, DNAAF10, CDC34, SF3B4, PHLDB2, PPP1CB, ENTPD1, ZC3H8, PTER, CDCA8,
BLTP2, COA7, VRK3, THTPA, RBM27, EPN3, RBM45, PUS1, SF3B6, UTP6, ZFC3H1, DCBLD2, LENG9, PRC1, AKAP8, CEBPZOS, ABCB1, VRK2, TOP2A, EPN2, DHX37, TMA16, RNF169, HNRNPA3, TRIM29,
SF3B1, FURIN, SF3B2, HNRNPH1, TAP1, SCRN1, MBNL1, DNHD1, MRPS10, OXNAD1, SPTA1, COIL, PKP4, COMMD4, SNRPC, PHIP, STX10, TK2, CD74, ZNF516, SEZ6L2, PNPT1, CTDP1, ENG, DNTTIP2

Gene list: K2
cell line derived from -666 (Catalogue of Somatic Mutations In Cancer)
Link: https://cellmodelpassports.sanger.ac.uk/passports/SIDM00126
